Organism: Homo sapiens
Source: Harmonizome dataset DrugBank Drug Targets
Set type: drug
Association: protein-drug associations by manual literature curation
Measurement: association by literature curation

Genes (39):
CYP2A6 ADRA1B HTR2A DRD1 HTR1E HTR1D CALY CYP2C19 ADRA2C ADRA2A HTR3A CYP1B1 CYP2E1 HTR7 CYP2C9 HTR1B CHRM1 HTR2C HTR6 DRD3 DRD2 CYP1A2 HRH1 CYP3A4 HRH4
CYP1A1 FMO3 CHRM5 CHRM2 UGT1A4 CHRM3 HTR1A ADRA2B CYP2D6 ABCB1 ADRA1A CHRM4 CYP2C8 DRD4

Gene list: Clozapine
A benzodiazepine that is 5H-dibenzo[b,e][1,4]diazepine substituted by a chloro group at position 8 and a 4-methylpiperazin-1-yl group at position 11. It is a second generation antipsychotic used in the treatment of psychiatric disorders like schizophrenia. (Chemical Entities of Biological Interest Ontology, CHEBI_3766)
Link: http://www.drugbank.ca/drugs/DB00363
